Gene set: Munc13 homology 1
Species: Homo sapiens
Database: Harmonizome dataset InterPro Predicted Protein Domain Annotations
Link: https://www.ebi.ac.uk/interpro/entry/IPR014770
Set type: protein domain
Association: protein-protein domain associations by sequence similarity to domain signatures
Measurement: association by computational motif search

Genes (7):
- BAIAP3 (BAI1 associated protein 3)
- CADPS (calcium dependent secretion activator)
- CADPS2 (calcium dependent secretion activator 2)
- UNC13A (unc-13 homolog A)
- UNC13B (unc-13 homolog B)
- UNC13C (unc-13 homolog C)
- UNC13D (unc-13 homolog D)
